# replication fork

Organism: Arabidopsis thaliana
Source: Gene Ontology annotations
Aspect: cellular component
Evidence codes: IBA biological aspect of ancestor; IEA electronic annotation; TAS traceable author statement

The Y-shaped region of a replicating DNA molecule, resulting from the separation of the DNA strands and in which the synthesis of new strands takes place. Also includes associated protein complexes.

Genes annotated directly (2):
- XRCC2 (homolog of X-ray repair cross complementing 2 (XRCC2)): located in, IEA
- CTF18 (P-loop containing nucleoside triphosphate hydrolases superfamily protein): located in, TAS PMID:20090939

Genes annotated directly: is active in, IBA (5):
POLH, RAD51B, RAD51C, RAD51D, XRCC3

Further genes annotated to more specific terms (31):
STI, AT1G52950, RFC1, AT1G14460, AT4G19130, RPA32B, AT5G07810, POLA2, POLD3, POLD2, AT4G24790, AT2G05642, CHR18, RPA70C, AT3G02820, EMB2775, AT4G18820, RPA70D, AT5G63960, RPA1A, RFC2, RPA70B, AT5G45720, RFC3, EMB2813,
RPA2, AT3G42660, ATIM, EMB1968, ICU2, POLA3

Identifier: GO:0005657
Parent terms: is a cellular anatomical structure; part of chromosome
Child terms with annotated genes: DNA replication factor C complex (10); replisome (16); nuclear replication fork (21)
